PFOCR Pathway Figure Associations 2023
Organism: Homo sapiens
Source: Harmonizome

PMC3128904__F2: CARD9, MKKS, NOD1, NOD2
  NOD-like receptor (NLR) family and inflammasome (Pathway Figure Optical Character Recognition, )
PMC2950025__F1: APC, CDH1, CDK1, CIB2, NET1
  Models of mitotic exit in yeast (Pathway Figure Optical Character Recognition, )
PMC2649302__F3: APC, CDC42, GSK3B, LRP6, RAC1, RAF1
  Conversations between Wnt/Beta-catenin and MAPK signaling pathways (Pathway Figure Optical Character Recognition, )
PMC2493210__F1: BPI, NOD2, TLR4, TOLLIP
  Schematic diagrams of small intestine mucosa in normal and infected intestines (Pathway Figure Optical Character Recognition, )
PMC1774275__F3: BID, FADD, FAS
  Extrinsic, or death receptor, pathway (see text for details) (Pathway Figure Optical Character Recognition, )
PMC307637__F5: MRE11, RAD17, RAD50
  Model for the mobilization of Ty1 elements through a branch of the DNA-damage checkpoint pathway triggered by telomere erosion (Pathway Figure Optical Character Recognition, )
PMC1601944__F1: CDH1, EGFR, EPO, TGFA, VHL
  HIF-dependent VHL pathways in oncogenesis (Pathway Figure Optical Character Recognition, )
PMC2690232__F6: IRAK1, IRAK4, MYD88, TLR5
  Conserved Toll-proximal signaling mechanism (Pathway Figure Optical Character Recognition, )
PMC2834303__F9: ATF2, EGR1, PDK1, PTEN, TF, TNF
  PI3K-Akt pathway negatively regulates LPS signaling and gene expression in mouse macrophages by inhibiting the activation of MAPKs (Pathway Figure Optical Character Recognition, )
PMC2885511__F2: CDH1, MTOR, PDGFD, PLG
  Diagram of PDGF-D cross-talks with other pathways (Pathway Figure Optical Character Recognition, )
PMC1176393__F2: CBL, SOS1, SOS2
  Regulatory network of stress responses to drought, salt, and cold: specificity and cross-talk (Pathway Figure Optical Character Recognition, )
PMC1551980__F1: REL, RELB, TRAF2, TRAF5, TRAF6
  Ubiquitin Signaling in the NFKB Pathway (Pathway Figure Optical Character Recognition, )
PMC2291295__F1: BAX, BID, FAS
  Keratinocyte Apoptosis in Epidermal Development and Disease (Pathway Figure Optical Character Recognition, )
PMC2928803__F3: GAL, KY, PC
  Gene Expression Model for the Preferential Galactose Uptake in Yeast Cells (Pathway Figure Optical Character Recognition, )
PMC164216__F5: LTA, MYD88, TAB1, TLR2, TLR4, TRAF6
  TLR signaling pathways (Pathway Figure Optical Character Recognition, )
PMC2668236__F2: CD14, ICAM1, IRF3, TF, TNF, VCAM1
  Major pathway and inflammatory mediators of sepsis and its related conditions (Pathway Figure Optical Character Recognition, )
PMC2610122__F1: APC, CAT, NLK, RHOA, ROR2
  Classical view of three independent Wnt signalling pathways (Pathway Figure Optical Character Recognition, )
PMC2430503__F1: EGFR, ERBB2, ERBB3, IGFBP3, IRS1, MTOR
  Resistance to ErbB-targeted cancer therapeutics (Pathway Figure Optical Character Recognition, )
PMC2890584__F6: HINT1, PDK1, PDK2, SRC
  Mu-Opioid Receptors Transiently Activate the Akt-nNOS Pathway to Produce Sustained Potentiation of PKC-Mediated NMDAR-CaMKII Signaling (Pathway Figure Optical Character Recognition, )
PMC2756058__F1: CBL, MCEE, MMAA, MMAB, MMACHC, MMADHC
  Pathway of cellular processing of cobalamin (OH-cbl) and location of main enzyme defects in the pathway leading to methylmalonic acidemias and cobalamin metabolic disorders (Pathway Figure Optical Character Recognition, )
PMC2966484__F3: CUL1, RBX1, SKP1
  Activation of the NFKB signaling pathway (Pathway Figure Optical Character Recognition, )
PMC2268699__F2: CRK, ITPR1, MAPKAPK2, STAT3
  FGF canonical signalling pathway (Pathway Figure Optical Character Recognition, )
PMC2853371__F9: APC, CD28, CD4, MTOR, OTUB1
  CD28 costimulation, IL-2 signaling, and mTOR pathway regulate Otub1 and GRAIL expression, controlling proliferation in primary naive CD4 T cells (Pathway Figure Optical Character Recognition, )
PMC2732416__F5: AKT2, HSF1, PDK1, PTEN
  Roles of the ILS pathway and HSF1 in aggregation toxicity and longevity (Pathway Figure Optical Character Recognition, )
PMC3143902__F1: ALK, FSTL3, SMAD2, SMAD3
  Inhibition of myostatin (MSTN) and activin signalling by the soluble activin type IIB receptor (ActRIB) (Pathway Figure Optical Character Recognition, )
PMC3159954__F3: RIGI, ISG15, RBX1, TRIM22, UBR2
  Antiretroviral Therapy Down-regulates Innate Antiviral Response Genes in Patients with AIDS in Sub-Saharan Africa (Pathway Figure Optical Character Recognition, )
PMC2905316__F2: HES1, MMD, NEUROD1
  Involvement of the Notch signaling pathway during endocrine cell differentiation (Pathway Figure Optical Character Recognition, )
PMC2903433__F4: CHM, OSR1, VAMP3, WNK1, WNK3, WNK4
  Chloride Regulation in the Pain Pathway (Pathway Figure Optical Character Recognition, )
PMC2810660__F1: REL, TRAF2, TRAF3
  Autophagy and NFKB fight for fate (Pathway Figure Optical Character Recognition, )
PMC120783__F7: GAL, LPL, PLG
  GPI biosynthetic pathways in T (Pathway Figure Optical Character Recognition, )
